Organism: Homo sapiens
Source: Harmonizome dataset Kinase Library Tyrosine Kinome Atlas
Set type: kinase
Association: substrate-kinase associations from high-thorughput and low-thoroughput phosphoproteomics data
Measurement: protein expression by mass spectrometry

Genes (100):
WWP2, PPP1R14B, PLPPR4, NDUFB10, SLC39A3, SH2D3C, HCST, ZNF639, EML4, MUC16, DDIAS, NAALADL2, FCHO1, CNOT9, SRCIN1, RALGPS2, RFTN1, MND1, PM20D2, RASA3, KMT5A, RPS29, PPP2CA, ARHGAP30, CEP170B,
SLC7A6, KCNN1, OPHN1, TPRN, SPRED1, THADA, PADI2, ALOX5, STXBP3, TRAF3IP2, GOT2, GTF2F2, TCF25, TBL3, SPECC1, JMY, PPA2, THRB, FKBP5, RPL36AL, TLK1, RASGRP4, MREG, UMPS, RIPOR3,
PI4K2A, NUMA1, TASOR2, GTSE1, KAZN, DCTN4, ARHGEF40, PREB, NKD2, LHX3, ELFN2, RASAL2, CCR5, MKNK1, TFIP11, KCTD12, PSMC1, CHRNB1, NDUFS6, NOLC1, NIPSNAP1, TRPC6, USP25, KCNJ4, TYK2,
TENM3, THOC2, FCMR, PSMA8, IRS4, TNK1, EIF1B, EIF1, RIPOR1, IL2RG, PTBP3, NFYA, LURAP1L, EIF4EBP1, PTPN7, CUEDC2, EIF2S2, PRMT1, GRAMD4, MYL12B, FAM167A, CGN, SRP14, ARHGEF15, MCC

Set: RET
ret proto-oncogene. This gene, a member of the cadherin superfamily, encodes one of the receptor tyrosine kinases, which are cell-surface molecules that transduce signals for cell growth and differentiation. This gene plays a crucial role in neural crest development, and it can undergo oncogenic activation in vivo and in vitro by cytogenetic rearrangement. Mutations in this gene are associated with the disorders multiple endocrine neoplasia, type IIA, multiple endocrine neoplasia, type IIB, Hirschsprung disease, and medullary thyroid carcinoma. Two transcript variants encoding different isoforms have been found for this gene. Additional transcript variants have been described but their biological validity has not been confirmed. [provided by RefSeq, Jul 2008] (NCBI Entrez Gene Database, 5979)
